Organism: Homo sapiens
Source: miEAA, NPInter mature

microRNAs (241):
hsa-miR-103a-2-5p, hsa-miR-106a-3p, hsa-miR-106b-3p, hsa-miR-10a-3p, hsa-miR-10b-3p, hsa-miR-1224-3p, hsa-miR-125a-3p, hsa-miR-125b-5p, hsa-miR-127-5p, hsa-miR-1271-3p, hsa-miR-129-2-3p, hsa-miR-129-5p, hsa-miR-1298-5p, hsa-miR-1306-3p, hsa-miR-130a-3p, hsa-miR-130b-3p, hsa-miR-132-3p, hsa-miR-133b, hsa-miR-134-5p, hsa-miR-135b-5p, hsa-miR-136-3p, hsa-miR-138-2-3p, hsa-miR-139-3p, hsa-miR-140-3p, hsa-miR-141-3p,
hsa-miR-142-3p, hsa-miR-143-3p, hsa-miR-144-3p, hsa-miR-146a-3p, hsa-miR-146b-5p, hsa-miR-147b-3p, hsa-miR-149-3p, hsa-miR-151a-3p, hsa-miR-152-3p, hsa-miR-154-3p, hsa-miR-15b-5p, hsa-miR-16-1-3p, hsa-miR-181b-3p, hsa-miR-182-3p, hsa-miR-185-3p, hsa-miR-186-3p, hsa-miR-187-3p, hsa-miR-188-3p, hsa-miR-18a-3p, hsa-miR-18b-5p, hsa-miR-190a-5p, hsa-miR-190b-5p, hsa-miR-192-3p, hsa-miR-195-3p, hsa-miR-196b-3p,
hsa-miR-199a-5p, hsa-miR-199b-5p, hsa-miR-19b-1-5p, hsa-miR-200a-5p, hsa-miR-200b-5p, hsa-miR-200c-3p, hsa-miR-202-3p, hsa-miR-204-3p, hsa-miR-205-5p, hsa-miR-208a-3p, hsa-miR-208b-3p, hsa-miR-20b-3p, hsa-miR-21-3p, hsa-miR-211-3p, hsa-miR-212-5p, hsa-miR-214-5p, hsa-miR-215-5p, hsa-miR-216a-3p, hsa-miR-217-5p, hsa-miR-218-1-3p, hsa-miR-219a-5p, hsa-miR-22-3p, hsa-miR-221-3p, hsa-miR-223-3p, hsa-miR-224-5p,
hsa-miR-23a-3p, hsa-miR-23b-3p, hsa-miR-23c, hsa-miR-25-3p, hsa-miR-27b-3p, hsa-miR-28-3p, hsa-miR-296-3p, hsa-miR-299-3p, hsa-miR-29a-5p, hsa-miR-29b-2-5p, hsa-miR-300, hsa-miR-301a-3p, hsa-miR-301b-3p, hsa-miR-302a-3p, hsa-miR-302b-3p, hsa-miR-302d-3p, hsa-miR-302e, hsa-miR-3064-3p, hsa-miR-30b-3p, hsa-miR-30d-3p, hsa-miR-30e-3p, hsa-miR-31-5p, hsa-miR-3118, hsa-miR-3129-5p, hsa-miR-3139,
hsa-miR-3167, hsa-miR-3184-3p, hsa-miR-320b, hsa-miR-320c, hsa-miR-320d, hsa-miR-323a-3p, hsa-miR-324-3p, hsa-miR-326, hsa-miR-330-3p, hsa-miR-331-3p, hsa-miR-335-3p, hsa-miR-338-3p, hsa-miR-339-5p, hsa-miR-33a-3p, hsa-miR-33b-3p, hsa-miR-340-5p, hsa-miR-346, hsa-miR-34a-3p, hsa-miR-34c-5p, hsa-miR-3529-5p, hsa-miR-361-3p, hsa-miR-362-5p, hsa-miR-363-5p, hsa-miR-365a-3p, hsa-miR-365b-3p,
hsa-miR-3666, hsa-miR-367-3p, hsa-miR-3681-3p, hsa-miR-369-3p, hsa-miR-370-3p, hsa-miR-371a-3p, hsa-miR-372-3p, hsa-miR-373-3p, hsa-miR-374a-3p, hsa-miR-374b-3p, hsa-miR-374c-5p, hsa-miR-375-3p, hsa-miR-376a-3p, hsa-miR-376b-3p, hsa-miR-376c-3p, hsa-miR-378a-5p, hsa-miR-378b, hsa-miR-378c, hsa-miR-378d, hsa-miR-378e, hsa-miR-378f, hsa-miR-378h, hsa-miR-378i, hsa-miR-379-3p, hsa-miR-381-3p,
hsa-miR-382-5p, hsa-miR-384, hsa-miR-409-5p, hsa-miR-410-3p, hsa-miR-412-3p, hsa-miR-422a, hsa-miR-423-5p, hsa-miR-424-5p, hsa-miR-4262, hsa-miR-429, hsa-miR-4295, hsa-miR-4306, hsa-miR-431-5p, hsa-miR-4319, hsa-miR-433-3p, hsa-miR-4429, hsa-miR-4458, hsa-miR-449a, hsa-miR-449b-3p, hsa-miR-4500, hsa-miR-452-3p, hsa-miR-454-3p, hsa-miR-455-3p, hsa-miR-4644, hsa-miR-4676-3p,
hsa-miR-4735-5p, hsa-miR-4770, hsa-miR-4782-5p, hsa-miR-485-3p, hsa-miR-486-3p, hsa-miR-487a-3p, hsa-miR-487b-3p, hsa-miR-488-3p, hsa-miR-489-3p, hsa-miR-490-3p, hsa-miR-491-3p, hsa-miR-493-5p, hsa-miR-494-3p, hsa-miR-495-3p, hsa-miR-497-3p, hsa-miR-499a-3p, hsa-miR-500b-5p, hsa-miR-501-3p, hsa-miR-502-5p, hsa-miR-503-3p, hsa-miR-506-3p, hsa-miR-519d-3p, hsa-miR-520a-5p, hsa-miR-520b-3p, hsa-miR-520c-3p,
hsa-miR-520d-5p, hsa-miR-520e-3p, hsa-miR-520f-3p, hsa-miR-526b-3p, hsa-miR-532-3p, hsa-miR-539-3p, hsa-miR-542-3p, hsa-miR-543, hsa-miR-551a, hsa-miR-551b-5p, hsa-miR-5590-3p, hsa-miR-5688, hsa-miR-582-3p, hsa-miR-590-3p, hsa-miR-6088, hsa-miR-613, hsa-miR-615-3p, hsa-miR-6504-3p, hsa-miR-655-3p, hsa-miR-665, hsa-miR-668-3p, hsa-miR-670-5p, hsa-miR-6835-3p, hsa-miR-6866-3p, hsa-miR-6884-5p,
hsa-miR-6893-3p, hsa-miR-7-2-3p, hsa-miR-708-3p, hsa-miR-7153-5p, hsa-miR-744-3p, hsa-miR-758-3p, hsa-miR-760, hsa-miR-874-3p, hsa-miR-876-5p, hsa-miR-877-3p, hsa-miR-892c-3p, hsa-miR-9-5p, hsa-miR-92a-1-5p, hsa-miR-92b-3p, hsa-miR-93-3p, hsa-miR-96-5p

microRNA set: NONHSAG008671
